animal organ morphogenesis (GO:0009887)
Drosophila melanogaster, FlyEnrichr library GO Biological Process GeneRIF Predicted zscore

Set type: genes predicted for the term from their co-expression with genes already linked to it

Genes (121):
18w, ab, Act5C, AGO1, ara, ato, B-H1, B-H2, bab2, bou, bowl, br, Cad96Ca, Cad99C, CBP, ci, Cip4, Cirl, crb, CtBP, dac, Dad, dally, Delta, Dlish,
Dll, dlp, dpp, drl, drm, ds, E(spl)m8-HLH, ec, EcR, ed, Egfr, elB, emc, en, Eph, esn, ewg, exd, eyg, Fas3, fj, fng, ft, fw, fz,
fz2, Gfat1, Gli, grh, grn, gukh, H15, hbs, heph, hh, hth, ihog, Inx2, Inx3, jing, kkv, knk, lbl, Lrt, mav, mid, mirr, mth, N, nkd,
noc, Nrg, Nrx-IV, numb, ogre, pk, PlexB, pon, Psi, psq, Ptp10D, pyd, rn, robo2, rols, rst, salm, salr, sano, sas, sdk, Sema2b, Ser, shf, shg,
sinu, sli, sn, so, Sp1, ss, stan, tara, TBPH, TfAP-2, tkv, tnc, Toll-7, Tollo, trn, uif, vari, wg, wnd, Wnt5, zip
